Organism: Mus musculus
Source: miEAA, miRTarBase mature

microRNAs (24):
mmu-miR-3064-5p, mmu-miR-129-2-3p, mmu-miR-1971, mmu-miR-302d-3p, mmu-miR-466i-5p, mmu-miR-150-5p, mmu-miR-1981-5p, mmu-miR-291a-3p, mmu-miR-186-5p, mmu-miR-203-3p, mmu-miR-302b-3p, mmu-miR-294-3p, mmu-miR-105, mmu-miR-129-1-3p, mmu-miR-3085-3p, mmu-miR-1896, mmu-miR-5127, mmu-miR-574-5p, mmu-miR-1912-3p, mmu-miR-466d-5p, mmu-miR-302a-3p, mmu-miR-466k, mmu-miR-295-3p, mmu-miR-466l-5p

microRNA set: Stxbp4
